# NEB

Organism: Homo sapiens
Source: Harmonizome dataset NURSA Protein-Protein Interactions
Set type: interacting protein
Association: protein-protein associations by co-occurrence of proteins in complexes recovered using IP-MS
Measurement: protein complex by immuno-precipitation followed by mass spectrometry

nebulin. This gene encodes nebulin, a giant protein component of the cytoskeletal matrix that coexists with the thick and thin filaments within the sarcomeres of skeletal muscle. In most vertebrates, nebulin accounts for 3 to 4% of the total myofibrillar protein. The encoded protein contains approximately 30-amino acid long modules that can be classified into 7 types and other repeated modules. Protein isoform sizes vary from 600 to 800 kD due to alternative splicing that is tissue-, species-,and developmental stage-specific. Of the 183 exons in the nebulin gene, at least 43 are alternatively spliced, although exons 143 and 144 are not found in the same transcript. Of the several thousand transcript variants predicted for nebulin, the RefSeq Project has decided to create three representative RefSeq records. Mutations in this gene are associated with recessive nemaline myopathy. [provided by RefSeq, Sep 2009] (NCBI Entrez Gene Database, 4703)

Genes (8):
- MYO18B (myosin XVIIIB)
- PRB3 (proline rich protein BstNI subfamily 3)
- TRMU (tRNA mitochondrial 2-thiouridylase)
- LRCH2 (leucine rich repeats and calponin homology domain containing 2)
- PLEKHG3 (pleckstrin homology and RhoGEF domain containing G3)
- OAS2 (2'-5'-oligoadenylate synthetase 2)
- PGAM5 (PGAM family member 5, mitochondrial serine/threonine protein phosphatase)
- SETD1A (SET domain containing 1A, histone lysine methyltransferase)

Link: http://www.ncbi.nlm.nih.gov/gene/4703
